microRNA set: positive regulation of regulatory T cell differentiation (GO:0045591)
Species: Rattus norvegicus
Database: miEAA, GO Annotations indirect mature

microRNAs (3):
rno-miR-127-3p, rno-miR-132-3p, rno-miR-212-3p
